Gene list: Oxidative Stress MP:0003674
Species: Mus musculus
Database: Enrichr library MGI Mammalian Phenotype Level 4 2024
Set type: genes associated with a phenotype
Resource: http://www.informatics.jax.org/

Genes (127):
Neil2, Idh2, Trp53inp1, Lancl1, Ahsp, Ndufs4, Jun, Gpx7, Rnf20, Immt, Akr1b10, Fbln5, Tigar, Adm, Lgals3, Trp53, Hint2, Nrros, Aifm1, Cldn17, Sqstm1, Hfe, Gpr75, Clec12a, Rps9,
Steap4, Sod1, Gpx1, Mtm1, Nfe2l2, Prdx5, Cyp4v3, Ide, Pink1, Pex13, Bmi1, Igfbp3, Plekha5, Apoe, Atm, Pla2g6, Slc25a12, Trpm2, Xpc, Ahcy, Msrb1, Kl, Polg, Kcna1, Xdh,
Prdx3, Zfp36, Ppargc1a, Abcb10, Abcg2, Clp1, Aldh1b1, Blvra, Ndufa13, Sod2, Gpx4, Hus1, Nfe2l1, Pon1, Afg3l2, Camk2d, Akr1c6, Lep, Hmox1, Atp7a, Coq9, Vasn, Prm2, Nadk2, Vps35,
Ncf1, Fbxl5, Shc1, Wrn, Ppm1k, Nox4, Glmp, Qdpr, Ass1, Aldh7a1, Pon3, Rpl39l, Prdx4, Nlrp3, Usp10, Rps2, Trap1, Gdap1, Rac2, Aldh3a2, Hat1, Dkc1, Mstn, Ldlr, Tmem70,
Cbs, Adipoq, Rnf7, Pon2, Tmco1, Msra, Cdk5rap1, Gclm, Pclaf, Slc40a1, Micu1, Plin5, Fth1, Ace2, Prdx6, Galt, Rcan1, Nos1ap, Ggct, Dguok, Pdss2, Gstz1, Rasa3, Cyp11b1, Rgn,
Sgms1, Zcchc17
